Transcription factor: IKZF5 (IKAROS family zinc finger 5)
Species: Homo sapiens
Database: ChEA3 tissue library, liver
Content: genes co-expressed with the factor in samples of this tissue

Co-expressed genes (300):
DCUN1D4, TAPT1, SEPSECS, CLPX, FAM76B, CREBRF, MMUT, CBR4, NADK2, PPM1A, N4BP2L1, LARP4, ITCH, ABHD18, ACADM, GYS2, CEPT1, SATB1, C9orf72, DBT, NHLRC3, TLCD4, ADH1B, CYP39A1, PBLD,
IPMK, PI4K2B, ACADSB, CLK4, PRRG4, HNMT, MBL2, FAM8A1, MBTD1, STYX, GRAMD1C, SLC2A2, ETFRF1, CTSO, NIPAL1, GAS2, TUBE1, PUS10, ADH6, CEP43, BCKDHB, CMPK1, FBXL4, PPP4R3B, ACVR1C,
KMO, DPYD, SCP2, SCML1, GPBP1L1, PCGF5, LYSMD3, AGMO, SLC38A4, ST3GAL6, PANK1, TPMT, DMGDH, PTGR3, KLKB1, FYB2, AADAT, RANBP3L, HDIP1, ENTPD5, MPDZ, MFSD8, TRAPPC6B, CYP2C9, CYP4V2,
ALDH6A1, SLCO1B1, DEPDC7, RBL2, ZNF680, MAP3K2, SMIM14, F13B, A1CF, RIDA, OMA1, ERI2, ABCA8, ZNF24, PCMTD2, CYP4F3, FAXDC2, CPEB3, ENPEP, LARP1B, UGP2, NAPEPLD, GHR, ASPA, KLHDC1,
RP11-632K20.7, TBC1D15, GOLGA8N, CREBL2, IQGAP2, CDC14B, LIN7C, RAB14, GLYAT, ECM2, ABCG2, PAH, CYP2C8, SEC24B, ZFP1, IMPA1, LRRK2, NNT, TCAIM, ACBD5, ALDH5A1, ZNF385B, FMO4, VPS36, FMO3,
IRF2, CD302, GRB14, ARID4A, CAAP1, RUNDC3B, FOXN2, PON1, C8B, RALGPS2, MICU3, NAT1, USPL1, TDRD6, OXR1, ACSM3, NUGGC, CFHR2, GBP7, MASP1, SLC35A3, SLCO1B3, ETFBKMT, TDO2, AK3,
F9, ABCA6, TBCEL, KAT2B, RNF138, TTPA, SLC35D1, PLSCR4, EHHADH, BIVM, CCNT2, GBA3, TLR1, AQP9, RNFT1, RAP2C, GNE, ATOSA, AIG1, RNF125, PGRMC1, AADAC, MIER1, WDR72, EIF4E3,
SLC46A3, LIG4, IFT88, TRMT13, CCDC82, CMTR2, MTMR10, ABCA5, MTND4P20, MFAP3L, ABCA9, OTC, SORL1, CDO1, ALDH9A1, CFHR3, SAR1B, SLC40A1, WWP1, CMTM6, HOOK1, CDC37L1, AFM, NR1D2, C6,
NMRK1, ATE1, ADH1A, MTARC2, ADH4, PER3, TMT1A, VWA8, TENM1, ATP11C, HAO1, SETDB2, SUCLG2, FOLH1, CPED1, GLYATL1, SLC17A2, RMDN2, PON3, ZMYM6, TMEM170B, SLC17A1, CHN2, UTS2B, ADHFE1,
RBM7, RMND5A, ATL2, CAT, MTND5P1, BCO2, GOLGA6A, DNAJC25, ZBTB14, ACADL, LRRC40, ZNF684, BIRC2, LYRM1, NDFIP1, BNIP2, N4BP2L2, SFXN1, PDSS2, CDNF, TRMT1L, BKGD, CPNE8, RP11-545J16.1, TTC39B,
XDH, HLF, DENND1B, EPB41L4B, ARK2C, CDADC1, THNSL1, FNDC3A, DCUN1D1, PDE3B, PAIP2B, ALDH8A1, AGL, TMEM192, ZNF700, HIBCH, PPM1B, FRMD4B, ANGPTL3, ZMAT1, SLC41A2, CYP2J2, PYROXD1, B3GAT2, TRPM8,
ABCD3, ETNK1, SDHD, APOF, TUT7, GLYATL3, ZNRF2, ECHDC1, BHMT2, CRBN, UBE2W, SC5D, SFXN2, BCHE, RAPGEF4, APOL6, SLC25A13, HSD17B4, GC, FHIP2A, HSD17B13, SIRT1, SLC25A46, CARF, TMEM131L
